P00049 Parkinson disease
Mus musculus, miEAA, miRWalk Pathways mature

microRNAs (34):
mmu-miR-449a-5p mmu-miR-106b-5p mmu-let-7b-5p mmu-miR-297a-5p mmu-miR-20a-5p mmu-miR-223-3p mmu-miR-30e-5p mmu-miR-103-3p mmu-miR-125b-5p mmu-miR-301b-3p mmu-miR-141-3p mmu-miR-136-5p mmu-miR-19b-3p mmu-miR-22-3p mmu-miR-9-5p mmu-miR-181a-5p mmu-miR-17-5p mmu-miR-149-5p mmu-miR-425-5p mmu-miR-15a-5p mmu-miR-1a-3p mmu-miR-340-5p mmu-miR-362-5p mmu-miR-200c-3p mmu-miR-124-3p
mmu-miR-34b-5p mmu-miR-200b-3p mmu-miR-143-3p mmu-miR-24-3p mmu-miR-7b-5p mmu-miR-16-5p mmu-miR-541-5p mmu-miR-26a-5p mmu-miR-324-3p
